Organism: Homo sapiens
Source: HGNC gene groups

SIK kinases (3):
- SIK1 (salt inducible kinase 1)
- SIK3 (SIK family kinase 3)
- SIK2 (salt inducible kinase 2)

Microtubule affinity regulating kinases (4):
- MARK1 (microtubule affinity regulating kinase 1)
- MARK2 (microtubule affinity regulating kinase 2)
- MARK3 (microtubule affinity regulating kinase 3)
- MARK4 (microtubule affinity regulating kinase 4)

Protein kinase AMP-activated catalytic subunit alpha (2):
PRKAA1, PRKAA2

BR serine/threonine kinases (2):
- BRSK1 (BR serine/threonine kinase 1)
- BRSK2 (BR serine/threonine kinase 2)

NUAK kinases (2):
NUAK2 NUAK1

MELK kinases (1):
- MELK (maternal embryonic leucine zipper kinase)

Checkpoint kinase 1 (1):
- CHEK1 (checkpoint kinase 1)

HUNK kinases (1):
HUNK

SNRK kinases (1):
- SNRK (SNF related kinase)

STK11 kinases (1):
STK11

NIM1K kinases (1):
- NIM1K (NIM1 serine/threonine protein kinase)

PASK kinases (1):
PASK

Gene group: CAMK-like family
References: PMID:38892400.
Identifier: HGNC group 2133
Parent terms: subgroup of CAMK kinase families
Child terms with annotated genes: SIK family kinases (SIK) (3); Microtubule affinity regulating kinases (MARK) (4); Protein kinase AMP-activated catalytic subunit alpha family (PRKAA) (2); BR serine/threonine kinases (BRSK) (2); NUAK family kinases (NUAK) (2); MELK family kinases (MELK) (1); Checkpoint kinase 1 family (CHEK1) (1); HUNK family kinases (HUNK) (1); SNRK family kinases (SNRK) (1); STK11 family kinases (STK11) (1); NIM1K family kinases (NIM1K) (1); PASK family kinases (PASK) (1)
